# CERCAM

Organism: Homo sapiens
Source: Enrichr library BioPlex 2017
Set type: proteins that physically interact with the named protein or belong to its complex
Resource: http://bioplex.hms.harvard.edu/

Genes (20):
DKKL1, DNASE2B, GGH, IDS, INSL5, ISLR, KLK5, LIPH, LYZL1, LYZL2, MUC20, OS9, PTPRK, SCGB1D1, SCGB1D4, SLAMF1, SPINK4, SUSD4, TAFAZZIN, TMEM25
